Organism: Drosophila melanogaster
Source: Gene Ontology annotations
Aspect: cellular component
Evidence codes: IBA biological aspect of ancestor; IPI physical interaction

Genes annotated directly (2):
- Iswi (Imitation SWI): part of, IPI PMID:22426536
- tou (toutatis): part of, IPI PMID:22426536; IBA

GO term: NoRC complex
An ISWI complex that contains an ATPase subunit of the ISWI family (specifically SNF2H in mammals, which contain two ISWI homologs) and a Tip5 homolog. In mammals, NoRC is involved in regulation of transcription from RNAP I and RNA polymerase III promoters.
Identifier: GO:0090536
Parent terms: is a ISWI-type complex
